Organism: Homo sapiens
Source: ChEA3 tissue library, lymphatic
Content: genes co-expressed with the factor in samples of this tissue

Co-expressed genes (300):
TXLNG ZRSR2 UTP3 RPS25 MARCHF9 CRTC2 ZNF394 NFKBID TAF4B PPTC7 CD83 HSPH1 GLA ZNF165 ZC3H7A CTD-2521M24.13 CEP120 P2RY10 CDKN1B EZR CLEC2D UBALD2 IRF4 CCNI CCR7
QSOX2 USP36 PABIR2 CEP95 ALG13 BAZ1A PMAIP1 TNFSF9 FNBP1 ZNF331 TARBP1 TMEM81 ERCC5 KDM3A MARK3 FNBP4 CRYBG1 AC010733.5 RAB21 SH3KBP1 POGZ HAUS3 STK17A PPP4R3A REL
ADAT2 FGF9 ARHGAP25 SGTB NIPA1 RPLP2 HSPD1 RAB30 GPBP1 BRD7 BIRC3 RP11-466C23.5 DNAJC21 NGLY1 HSP90AA1 POLG2 FTLP15 GNA13 PMS2CL SCAF4 ELF1 FAM107B AFTPH IL24 PPIAL4C
STIM2 KDM2B AP000580.1 EEIG1 EVI2B ZNF182 SELL ZNF789 ZBTB25 PBX4 PNN RP11-213G2.3 TLK1 FCMR TENT4B PRDM4 PRDM2 TP53BP2 C12orf42 CD28 PLEKHF2 CCDC117 YTHDC1 GPBP1L1 CXCR4
KDM6B NSMCE3 CCDC66 ATXN7 CTD-2370N5.3 SAMSN1 RAP2C CSNK2A2 PHF1 ZC3H12D SH3YL1 AURKAP1 SAFB2 GATAD2B HNRNPD HABP4 SFMBT1 SMAD3 FAM193A SLC25A19 SERPINB9 RELL2 DDX18 DNAJC7 WHAMM
SETD2 HLA-DPA1 WEE1 NIPA2 DNAJB6 SESN3 WIPF1 TRAV36DV7 CHD2 PRKRIP1 AP000936.1 ZBED8L TRAV4 WNT10A TRAV5 THAP2 MXI1 RINT1 ZNF721 HSP90AB1 CD84 OMA1 RAB39B ENAM NDE1
SERPINB10 TESK1 PRRC2C ZHX2 EIF2B5 WDR59 TRAV8-6 ZMYM6 OXSR1 LSM14A CD40 RBBP6 ZBTB14 CHAMP1 VCPKMT CDR2 SMARCC1 SLC6A16 OR7E115P LY75 UTP14A CTLA4 LRGUK PPP1R3E IGKJ5
CPT1B NSD3 C2orf69 ATP6V1E2 UBE2R2 DENND1C LIX1 SETD5 LPAR2 RUBCN RELB LY9 DDX31 ZNF639 CXorf38 ZNF391 RPL30 C17orf107 PABPC1 RSRC2 DNAJB1 GPR183 AC004824.1 AC004824.2 DAPP1
ING2 GPCPD1 DNAJC5B ZBTB21 PHF10 CNOT6L FBXO41 USP7 KDM7A OTUD4 BCAS2 ZNF14 ANKRD13A CD55 HIVEP2 SIT1 RBM25 WAC TGIF2 LARP1 TRABD2A UGT8 DDX55 CHORDC1 NFATC2
KMT2E GGA2 IGHV2-70 MAP4K1 GNG8 CCNT1 ELK4 AC020550.7 USP24 PRPF38B RBM6 MED14 MTMR1 CXorf65 USP42 SYAP1 RIOK1 PUS1 LAPTM5 PLXNA3 ETS1 AC131263.1 TNFAIP6 TRAF4 RPS6
CCDC59 FOXP3 PHF12 ZMAT1 LCE1E RHOH LSM8 ASIC3 EVI2A OFD1 PUS10 FOXP1 F8A1 ZNF430 SUDS3 SLC2A3 CCDC174 RPL6 RRP1B TAGAP RPL5 BCL2A1 PRDM10 TSPYL2 ARRDC5
SYNGAP1 SMAP2 ST3GAL5 TERF2 TRAF1 HNRNPH3 GTSF1 GSDMB SERTAD2 ACRBP PLEKHG2 TRAV29DV5 SWAP70 SIPA1L1 ACIN1 NECTIN4-AS1 GID4 CFAP68 INTS6L BTN2A2 PPP1CC HLA-DRA ASTL CNOT11 EDAR

Transcription factor: NKRF (NFKB repressing factor)
